positive regulation of myoblast proliferation
Homo sapiens, miEAA, miRPathDB GO Biological process mature

microRNAs (1):
- hsa-miR-196b-5p
